Entamoebiasis
Mus musculus, Rat Genome Database disease ontology annotations

Infection with amoebae of the genus ENTAMOEBA. Infection with E. histolytica causes DYSENTERY, AMEBIC and LIVER ABSCESS, AMEBIC.

Identifier: DOID:9008865
Synonyms: amoebiasis due to Entamoeba histolytica; entamoebiases
Parent terms: is a amebiasis
Evidence codes: IMP mutant phenotype; ISO sequence orthology

Genes annotated directly (8):
- Il6 (interleukin 6): ISO from CTD PMID:16374615
- Nfkb1 (nuclear factor of kappa light polypeptide gene enhancer in B cells 1, p105): severity, IMP PMID:20086086
- Il1b (interleukin 1 beta): ISO from CTD PMID:16374615
- Il2 (interleukin 2): ISO from CTD PMID:16374615
- Il10 (interleukin 10): ISO from CTD PMID:16374615
- Il5 (interleukin 5): ISO from CTD PMID:16374615
- Ifng (interferon gamma): IMP PMID:29255076; ISO from CTD PMID:16374615
- Tlr4 (toll-like receptor 4): IMP PMID:15910421
